Interleukin-33 (IL33)
Therapeutic Target Database, clinical trial target

Gene: IL33
Synonyms: Nuclear factor from high endothelial venules; NFHEV; NF-HEV; Interleukin1 family member 11; Interleukin-1 family member 11; IL1F11; IL-33; IL-1F11; C9orf26
Class: Cytokine: interleukin
Function: Involved in the maturation of Th2 cells inducing the secretion of T-helper type 2-associated cytokines. Also involved in activation of mast cells, basophils, eosinophils and natural killer cells. Acts as a chemoattractant for Th2 cells, and may function as an "alarmin", that amplifies immune responses during tissue injury. Cytokine that binds to and signals through the IL1RL1/ST2 receptor which in turn activates NF-kappa-B and MAPK signaling pathways in target cells.

Drugs by highest clinical status
Phase 3: Tozorakimab; SAR440340; MEDI3506; Itepekimab
Phase 1: AMG 282; PF-07264660
